# ZNF266 (zinc finger protein 266)

Organism: Homo sapiens
Source: ChEA3 tissue library, breast
Content: genes co-expressed with the factor in samples of this tissue

Co-expressed genes (300):
AMY2B, AHSA2P, RBM6, TRAF5, GABBR1, ZNF83, AGAP6, TTLL3, AGAP4, ZNF577, ANKRD10, CLK1, RBM5, IKBKB, YJU2B, PHF11, CCNL2, STK36, ZMAT1, PLA2G4B, ZNF875, CDRT4, FAM156B, RSRP1, ARGLU1,
ZNF558, SEC31B, CLEC2D, SHFL, PCGF3, RCOR3, TIA1, PHF1, CCDC57, SRSF11, TSPOAP1, ZNF439, CFAP44, DCAF8, PARVG, CHKB, ZNF528, CSAD, AP000347.4, PILRB, HEXD, ZNF133, GOLGA8A, ECHDC2, GSTM2,
SLC25A28, IFT172, RASAL3, CH17-5A7.1, CCDC88B, PLCB2, NKTR, ZNF662, LPAR6, NPIPB5, KANSL3, ZNF700, ZSCAN18, MICAL1, KHDC4, AGER, ZNF862, CLK2, ANKZF1, ZNF337, ZNF767P, NXF1, TNFRSF14, HLA-DMA, TMEM198B,
NAIP, ZNF251, THBS3, TEPSIN, APBB3, DMTF1, CCDC159, ELMOD3, OGA, AMT, FAM193B, ZNF692, CPT1B, NPIPB3, ZNF763, PCED1A, MSANTD2, TARBP1, GOLGA2P5, NPIPB11, VILL, NPIPA1, RP4-800G7.2, ARRDC2, TNFRSF25,
NEIL1, SLC35E2B, AKAP8L, PTPRCAP, MYO1F, RP11-231C14.4, NPIPP1, ENGASE, KAT2A, CCDC40, HEMK1, ZNF655, DMAP1, AGAP5, BTN3A3, STAT6, HLA-DMB, MTMR9LP, ATP8A2P1, TBC1D10C, ZNF559, ZNF37BP, GSDMD, GOLGA8N, WASH3P,
TMC8, NPIPB15, SAP25, ERCC5, PARP6, HDAC6, TTC14, DNHD1, N4BP2L2, KLHL3, CCDC66, RRP7BP, MYO9B, AP1G2, HERC2P2, CD74, RABL2A, DNAH1, TRAF3IP3, CCDC24, TYK2, WASH6P, INTS11, WASHC1, UVSSA,
POU6F1, GRAP, SUPT7L, ZBED5, NISCH, PPOX, RGL2, ZNF814, IQCN, LY6G5B, RP11-1212A22.4, GPCPD1, LIMD2, EZH1, AC093838.4, YPEL3, HERC2P9, TRAC, ARL16, LUC7L, RBM26, STAT2, VPS39, GFOD3P, ADAM28,
NIBAN3, MUM1, ARHGEF7, AKAP17A, KCTD6, AL513523.1, AL513523.2, GIMAP5, HLA-DPA1, NPIPB4, NEK9, RP11-568K15.1, ZBTB48, ARHGEF1, NLRC3, ANGEL2, AGAP9, ZAP70, ZNF264, TMEM63A, CYBC1, GTF2IRD2B, EVL, UPK3BL1, JAK3,
NLRP1, CDK5RAP3, DTX3, PLXDC1, EGFL8, PNISR, TRAF1, ZNF827, LYL1, CTD-2583A14.11, CD53, MTERF2, NOD1, CCDC191, FAM111A, GIGYF1, ZC3H12D, CCL19, WASH2P, HDAC7, WDR19, SAPCD1, DERL3, ZNF211, SUGP2,
SPPL2B, LENG8, CAPN3, HSF4, CCDC14, ZNF514, STING1, ADPGK, LMBR1L, ZRANB2, GOLGA8B, CD52, IL11RA, ANO9, WSB1, IRF3, IL16, CD6, CLASRP, CDK10, ZNF224, LRRC37A2, RP11-347C12.1, HLA-DQB1, MZF1,
GGA1, CIRBP, D2HGDH, TAFAZZIN, HLA-F, SLC27A1, ZMIZ2, RGS1, HOOK3, MLPH, HGSNAT, AUTS2, TRIM22, TRMT13, CARMIL2, RP11-949J7.8, WASH7P, RAB4B, ZNF587, SNRNP70, POLI, GTF2IP20, CYTH1, FYRD1, GAL3ST4,
FBXO44, LGALS8, HLA-DOA, OGT, CYTH4, COLQ, ZNF432, CFAP91, AP000347.2, DRC3, METTL3, CENPT, WDR27, AVIL, GOLGA8J, TJAP1, TPCN1, APOL3, INTS3, TRIM52, SLC25A16, FCGRT, JMJD7-PLA2G4B, ARHGAP33, RFNG
